Organism: Homo sapiens
Source: Probes & Drugs

Targets (5):
- ALDH1A1 (aldehyde dehydrogenase 1 family member A1): biochemical pActivity 4.85
- KDM4E (lysine demethylase 4E): biochemical pActivity 4.75
- KMT2A (lysine methyltransferase 2A): biochemical pActivity 4.7
- MAPT (microtubule associated protein tau): biochemical pActivity 4.7
- MEN1 (menin 1): biochemical pActivity 4.7

Compound: CL-396296
